LEUTX (leucine twenty homeobox)
Homo sapiens, ChEA3 tissue library, hematopoietic

Content: genes co-expressed with the factor in samples of this tissue

Co-expressed genes (300):
RP11-510D21.2, OR10AF1P, RP11-491H9.4, OR10J3, PSMB7P1, NR0B2, RP11-807H22.5, KRT18P36, TSEN15P2, IL22, OR9G4, TRAJ32, RP11-767L7.2, CH507-42P11.2, TRAJ33, RP11-191A15.1, OR10K2, RP11-812E19.12, DPRXP2, SETP3, RP11-463M16.5, ASB12, RP11-68D16.1, OR56B4, RP11-54F2.1,
CTC-224D3.1, RP4-800G7.3, AC023449.2, RP11-535M15.2, RBMY2NP, FCF1P8, GAPDHP49, RP11-170L3.7, TRAJ5, CALCR, LCE6A, CEACAMP3, RP11-690I21.3, RBMY2GP, OR5BL1P, RP11-404G16.2, RP11-43A1.1, AC090945.1, RAB19, OR4K2, XKRYP6, RAB40AL, LTV1P1, RP4-668E10.3, TRAV17,
RP11-344L13.1, RP11-312A15.1, CTD-2057J6.1, UBDP1, OR5M4P, RBMY2JP, RBMY2UP, AC092013.1, IGHV3OR16-13, RP13-52K8.1, PRDX3P3, COX6CP8, EIF5AP3, TGM1, RFPL4AP7, RP11-730A19.9, RP11-609L23.2, RBMY2TP, RP11-87N24.1, TSPY11P, KRTAP13-6P, RP1-91N13.1, KB-288A10.17, RBM22P4, EEF1DP5,
ACTG1P24, RP11-328C8.2, CTB-161J7.2, USP9YP1, RP11-341G2.3, SNAP25, RBMY2BP, RP11-55C6.1, RP11-252C24.2, RBMY2YP, RP11-20E23.1, OR9L1P, RP11-449I17.9, MTND5P30, SLCO6A1, ATP1B1P1, RPS17P11, AC008173.1, AC005794.1, CTB-95D12.1, NPM1P28, IGKV6D-21, TAS2R60, CLEC18C, RP4-714D9.4,
MARK3P1, KRT39, OR5B10P, TRAM1L1, RP11-1030E3.2, RP11-1113C11.2, ZNF132, GTF3AP5, EYA1, DEFB103B, OR5AK3P, RPL3P13, OR4C11, OR8K1, KRTAP8-3P, ZNF419, RP11-589F4.2, USP9YP29, OR8K2P, CTD-2005D20.1, RP11-567B20.1, RP11-1094M14.8, AC006366.3, RFC5P1, RP11-93B21.1,
RP11-388E23.4, CYCSP53, RP1-21P18.1, CDY15P, RP11-44F21.4, RP11-16P20.2, CSN2, FGFR3P6, ZNF736P5Y, METTL27, RP11-776K3.1, RP11-472F21.1, USP9YP16, RAB9AP2, TCEAL7, RP1-32I10.11, RP11-275A14.1, AP000860.2, RP11-272M24.2, FCF1P3, RPS14P7, FAM186B, TRIM60P8Y, AC087499.9, MYLK3,
OR9I2P, SFTPA3P, RP11-588F10.1, RP11-318K12.1, RP11-21G20.4, RP11-1E11.1, RP11-355B11.1, RP11-560L11.1, ZNF229, MYO3A, RP11-275O18.1, RP5-930J4.5, HNRNPRP2, RP11-116B13.1, CLEC18B, FOXD4L5, RBM22P6, GCNT1P5, IGLJ3, AC018717.2, OR52E7P, AC114760.1, AC107399.1, RP11-536C10.15, BNIP3P31,
AC009313.2, RP11-401G5.1, OR9R1P, RP11-574M7.1, CNTN6, RP11-478C6.2, MRPL57P7, ELOCP9, SEC63P2, APOOP1, ADAM32, EFL1P2, OR5AK2, DEFB103A, RP11-248E9.4, SHISA9, RP11-97C18.1, ZNF534, OR10T1P, RP1-172H20.4, OOSP1P1, RP1-73A14.2, TRIM49B, GNG5P5, SRD5A1,
DEFB131A, USP9YP12, OR4A16, RP11-373N22.4, ZC3H11D, RP5-874C20.7, RPL7P34, OR10K1, RP11-775B15.3, AC005741.2, ZNF734P, OR5V1, OR2J3, RP11-447H19.3, CH17-224D4.2, RP11-1E11.2, IGHV1OR21-1, RPL34P29, OR6B1, OR5W2, GPR151, AC106883.1, RP5-998N21.3, ART2BP, DEFB108A,
TRAPPC3L, RP11-432L12.1, RP1-207H1.2, GTF2IP3, TMPRSS11F, TRIM60P5Y, FBXL21P, RP11-359P18.2, LDHBP3, FAM197Y6, FABP5P13, AC008074.5, NPS, RP1-274L7.3, EFHC1, TRAPPC2P8, RP3-433G13.1, KRTAP8-1, CTD-2083E4.5, SLC2AXP1, RP11-25C15.1, AC091069.1, OR1L8, PKHD1, PTGR3,
FCRL5, OPHN1, RP13-34L8.8, RP11-33E15.1, RPS29P26, DIRAS3, TAF7L, SCRN2, NLGN1, KCTD16, FREM3, HLA-DRB4, RBBP4P6, RP11-1396O13.13, CXXC4, OR2AS2P, RP11-107P7.2, RP11-749H20.3, RP11-22K10.1, CTD-2151A2.3, CBLN4, KANK1, ELOCP10, ELOCP34, PSMA3P1,
LRTM3, PTPRQ, OR8G2P, RP11-693N9.1, TPRXL, NEDD4, CTC-429C10.7, RP3-364H10.1, PGBD2, AC068279.3, SYF2P1, GS1-164F24.1, CATSPERT, AMBP, OR5J1P, ABCC9, MAB21L3, SNX27, MTCO3P27, RPS29P25, PGAP4, RP11-895M11.2, RP11-144M17.1, RPL3, RP11-348H3.5
